Disease: focal segmental glomerulosclerosis 1
Species: Homo sapiens
Database: GenCC gene-disease validity submissions
Identifier: MONDO:0011303

Genes (1):
- ACTN4 (actinin alpha 4): moderate (autosomal dominant, Ambry Genetics); strong (autosomal dominant, Labcorp Genetics (formerly Invitae)) PMID:1429048 PMID:9461087; strong (autosomal dominant, PanelApp Australia) PMID:10700177 PMID:22351778
